Organism: Mus musculus (genes given as human orthologs)
Source: Harmonizome dataset MPO Gene-Phenotype Associations
Set type: phenotype
Association: gene-phenotype associations from phenotyping studies of knockout mice
Measurement: association by various assays depending on phenotype

Genes (24):
- ALDH1A2 (aldehyde dehydrogenase 1 family member A2)
- CHRD (chordin)
- CITED2 (Cbp/p300 interacting transactivator with ED-rich tail 2)
- CRKL (CRK like proto-oncogene, adaptor protein)
- DNAH11 (dynein axonemal heavy chain 11)
- ECE1 (endothelin converting enzyme 1)
- EDNRA (endothelin receptor type A)
- EYA1 (EYA transcriptional coactivator and phosphatase 1)
- FBLN1 (fibulin 1)
- FBLN5 (fibulin 5)
- FGF19 (fibroblast growth factor 19)
- GBX2 (gastrulation brain homeobox 2)
- GJA5 (gap junction protein alpha 5)
- HOXA1 (homeobox A1)
- KAT6A (lysine acetyltransferase 6A)
- NRP1 (neuropilin 1)
- PAX3 (paired box 3)
- PLXND1 (plexin D1)
- SEC24B (SEC24 homolog B, COPII component)
- TBX1 (T-box transcription factor 1)
- TFAP2A (transcription factor AP-2 alpha)
- TGFB2 (transforming growth factor beta 2)
- VANGL2 (VANGL planar cell polarity protein 2)
- VEGFA (vascular endothelial growth factor A)

Set: abnormal aortic arch and aortic arch branch attachment
any anomaly of the connection site of the aortic branches to the aortic arch, including the attachment sites for the left common carotid artery, the left subclavian artery, and the brachiocephalic trunk which further splits to form the right subclavian artery and the right common carotid artery (Mammalian Phenotype Ontology, MP_0010464)
Link: http://www.informatics.jax.org/searches/Phat.cgi?id=MP:0010464
